# blastoma

Organism: Homo sapiens
Source: Harmonizome dataset DISEASES Text-mining Gene-Disease Association Evidence Scores
Set type: disease
Association: gene-disease associations from automated text-mining of biomedical literature
Measurement: association by text-mining

A malignant neoplasm composed of undifferentiated cells. (Experimental Factor Ontology, EFO_0005785)

Genes (27):
SERPINB8, DAD1, DICER1, CYP27A1, LARGE1, SYP, PML, NEUROD1, ARSA, NKX2-1, ENO2, CTNNB1, PTPRC, HNF4A, MPO, LGALS3, AFP, KRT20, CD34, CD38, KRT7, TP53, BCR, NPS, GFAP,
TSPO, POMC
